Organism: Homo sapiens
Source: Harmonizome dataset HMDB Metabolites of Enzymes
Set type: metabolite
Association: protein-metabolite associations by manual literature curation
Measurement: association by literature curation

Genes (34):
APOA1, APOA4, APOA5, APOB, APOC3, APOE, CD36, CEL, CES1, CETP, CPT1A, CPT1B, CPT2, DGAT1, DGAT2, LIPA, LIPC, LIPE, LIPF, LIPG, LPL, MGLL, MOGAT1, MOGAT2, MOGAT3,
MTTP, P4HB, PLB1, PNLIP, PNLIPRP1, PNLIPRP2, PNPLA3, PNPLA4, SLC27A1

Gene set: TG(20:1(11Z)/22:5(7Z,10Z,13Z,16Z,19Z)/18:4(6Z,9Z,12Z,15Z))
Link: http://www.hmdb.ca/metabolites/HMDB50826
